Organism: Drosophila melanogaster
Source: Alliance of Genome Resources disease annotations
Evidence codes: IEA electronic annotation

Associated genes (1):
- Btk (Bruton tyrosine kinase): implicated via orthology, IEA based on BTK (Hsa)

Disease: isolated growth hormone deficiency type III
An isolated growth hormone deficiency characterized by dwarfism, variable occurence of hypogammaglobulinemia, and a generally good response to growth hormone therapy that has material basis in mutation in the BTK gene on chromosome Xq22.1.
Identifier: DOID:0060875
Synonyms: congenital IGHD type III; congenital isolated GH deficiency type III; congenital isolated growth hormone deficiency type III; Fleisher syndrome; Growth Hormone Deficiency with Hypogammaglobulinemia; Hypogammaglobulinemia and Isolated Growth Hormone Deficiency, X-Linked
Parent terms: is a isolated growth hormone deficiency; is a X-linked recessive disease; is a agammaglobulinemia
